Prostate_Wang08_79genes
Homo sapiens, GeneSigDB

Supplementary Table 2. 79 genes identified to be significantly differentially expressed between castrate-resistant and androgen-dependent clinical samples with P < 0.001; Androgen Independant-associated Genes

Tissue: Prostate
Study organism: Human
Platform: affy_U133Plus2
Source paper: PMID 19047173, tableS21

Genes (67):
BAIAP2, TRAPPC13, DBP, CIAPIN1, RABGAP1L, GSTT1, ENTREP1, RPLP2, PRPF19, AP2A2, ALDH4A1, AL359259.1, PRKAR2B, AL603926.1, NR4A3, MCL1, HDDC2, FMO1, AC093158.1, DZIP1, UGT8, EIF3B, CYREN, SGSH, SLC4A1AP,
HGD, SNORD68, TOP3A, SDC2, DBI, RPS14, BDKRB1, TRIM33, CEP170B, LILRA6, GPR34, BTG2, DCXR, FBXO11, TOMM7, LTB4R, DST, ITGB5, RPL39L, RAB27A, ID2, CDH11, JUND, TBC1D31, RP11-428C6.1,
FAAP100, SPCS3, KAT8, SOD2, GADD45G, CDC14B, RP11-488L18.4, COL15A1, FRAT2, PPP1R12A, USPL1, FN1, RNF41, REPS2, NMT2, PARP2, PECAM1
